Organism: Schizosaccharomyces pombe
Source: Gene Ontology annotations
Aspect: molecular function
Evidence codes: IBA biological aspect of ancestor

Genes annotated directly (1):
- tfg1: enables, IBA

GO term: TFIIF-class transcription factor complex binding
Binding to a general RNA polymerase II transcription factor belonging to the TFIIF complex, one of the factors involved in formation of the preinitiation complex (PIC) by RNA polymerase II.
Identifier: GO:0001096
Synonyms: TFIIF-class transcription factor binding
Parent terms: is a RNA polymerase II general transcription initiation factor binding
